Phenotype: Ataxia
Organism: Homo sapiens
Source: Human Phenotype Ontology gene annotations (part 3 of 4)
Ataxia refers to impaired coordination of voluntary muscle movement. Cerebellar ataxia refers to ataxia due to dysfunction of the cerebellum. This causes a variety of elementary neurological deficits including asynergy (lack of coordination between muscles, limbs and joints), dysmetria (lack of ability to judge distances that can lead to under- or overshoot in grasping movements), and dysdiadochokinesia (inability to perform rapid movements requiring antagonizing muscle groups to be switched on and off repeatedly).
Identifier: HP:0001251
Synonyms: Cerebellar ataxia
Parent terms: is a Abnormality of coordination
Child terms with annotated genes: Dysmetria (193); Gait ataxia (283); Limb ataxia (92); Progressive cerebellar ataxia (65); Dysdiadochokinesis (68); Truncal ataxia (88); Episodic ataxia (36); Nonprogressive cerebellar ataxia (10); Spastic ataxia (21); Cerebellar ataxia associated with quadrupedal gait (4); Dyssynergia (1); Optic ataxia (2)

Genes with this phenotype in their diseases, continued:
- TUBG1: 15q11.2 microdeletion syndrome (ORPHA:261183, occasional)
- MT-CO1: Leber hereditary optic neuropathy (ORPHA:104, occasional); MELAS (ORPHA:550, frequent)
- ERCC3: xeroderma pigmentosum group B (OMIM:610651); Xeroderma pigmentosum (ORPHA:910, occasional); Xeroderma pigmentosum-Cockayne syndrome complex (ORPHA:220295, very frequent)
- TMEM231: Joubert syndrome with oculorenal defect (ORPHA:2318, very frequent); Orofaciodigital syndrome type 6 (ORPHA:2754, frequent)
- CELF2: Non-specific early-onset epileptic encephalopathy (ORPHA:442835, occasional)
- NF2 (NF2, moesin-ezrin-radixin like (MERLIN) tumor suppressor): Meningioma (ORPHA:2495, occasional); NF2-related schwannomatosis (OMIM:101000, 10/120)
- MT-TK (mitochondrially encoded tRNA lysine): MERRF syndrome (OMIM:545000); MERRF (ORPHA:551, very frequent); Mitochondrial DNA-associated Leigh syndrome (ORPHA:255210, frequent); 1 more
- CLPB: 3-methylglutaconic aciduria, type VIIB (OMIM:616271, 3/13)
- IL12A: Behçet disease (ORPHA:117, occasional)
- GPHN: Hereditary hyperekplexia (ORPHA:3197, very frequent)
- MAU2 (MAU2 sister chromatid cohesion factor): Cornelia de Lange syndrome 7 (OMIM:621570, 1/1)
- FRMD4A (FERM domain containing 4A): severe intellectual disability-corpus callosum agenesis-facial dysmorphism-cerebellar ataxia syndrome (OMIM:616819)
- DNASE1L3: Hypocomplementemic urticarial vasculitis (ORPHA:36412, occasional)
- SKOR2: Valence-Farazi cerebellar ataxia syndrome (OMIM:621386, 2/4)
- BMP15: 46,XX gonadal dysgenesis (ORPHA:243, very rare)
- SRPK3: intellectual developmental disorder, X-linked 114 (OMIM:301134, 2/4)
- PRICKLE1: Progressive myoclonic epilepsy type 1 (ORPHA:308, frequent); epilepsy, progressive myoclonic, 1B (OMIM:612437)
- FBXO28: Non-specific early-onset epileptic encephalopathy (ORPHA:442835, occasional)
- PSMC3IP: 46,XX gonadal dysgenesis (ORPHA:243, very rare)
- STAT3: Isolated permanent neonatal diabetes mellitus (ORPHA:99885, occasional)
- MCOLN1: Mucolipidosis type IV (ORPHA:578, frequent)
- PIK3CD: Combined immunodeficiency with facio-oculo-skeletal anomalies (ORPHA:221139, frequent)
- MKS1 (MKS transition zone complex subunit 1): Joubert syndrome with ocular anomaly (ORPHA:220493, very frequent); Bardet-Biedl syndrome (ORPHA:110, occasional); Isolated Joubert syndrome (ORPHA:475, very frequent); 1 more
- FASTKD2: mitochondrial complex IV deficiency, nuclear type 1 (OMIM:220110, 2/2)
- MT-ATP6: NARP syndrome (OMIM:551500); Leber hereditary optic neuropathy (ORPHA:104, occasional); Leber hereditary optic neuropathy (OMIM:535000); 4 more
- ABHD12: PHARC syndrome (OMIM:612674, 12/19)
- SCN1B (sodium voltage-gated channel beta subunit 1): Genetic epilepsy with febrile seizure plus (ORPHA:36387, occasional)
- PPP3CA: Non-specific early-onset epileptic encephalopathy (ORPHA:442835, occasional)
- PIGS (phosphatidylinositol glycan anchor biosynthesis class S): glycosylphosphatidylinositol biosynthesis defect 18 (OMIM:618143, 4/4)
- ATN1: Dentatorubral pallidoluysian atrophy (ORPHA:101, frequent); dentatorubral-pallidoluysian atrophy (OMIM:125370, 28/51)
- CSPP1: Joubert syndrome 21 (OMIM:615636); Isolated Joubert syndrome (ORPHA:475, very frequent)
- RIMS2: cone-rod synaptic disorder syndrome, congenital nonprogressive (OMIM:618970, 2/6)
- NUBPL: Isolated complex I deficiency (ORPHA:2609, very frequent); mitochondrial complex I deficiency, nuclear type 21 (OMIM:618242, 1/1)
- PDHB (pyruvate dehydrogenase E1 subunit beta): Pyruvate dehydrogenase E1-beta deficiency (ORPHA:255138, occasional)
- MT-TS1: MERRF syndrome (OMIM:545000); MERRF (ORPHA:551, very frequent); MELAS (ORPHA:550, frequent); 1 more
- UROC1: urocanic aciduria (OMIM:276880, 1/1); Urocanic aciduria (ORPHA:210128, very frequent)
- HACE1: Spastic paraplegia-severe developmental delay-epilepsy syndrome (ORPHA:464282, frequent); spastic paraplegia-severe developmental delay-epilepsy syndrome (OMIM:616756); Neuroblastoma (ORPHA:635, very rare)
- HLA-DRB1: Giant cell arteritis (ORPHA:397, occasional)
- IL12A-AS1: Behçet disease (ORPHA:117, occasional)
- NTRK2: Non-specific early-onset epileptic encephalopathy (ORPHA:442835, occasional)
- CPA6: Genetic epilepsy with febrile seizure plus (ORPHA:36387, occasional)
- AHDC1: AHDC1-related intellectual disability-obstructive sleep apnea-mild dysmorphism syndrome (ORPHA:412069, frequent); AHDC1-related intellectual disability - obstructive sleep apnea - mild dysmorphism syndrome (OMIM:615829, 14/23)
- SDHB: mitochondrial complex 2 deficiency, nuclear type 4 (OMIM:619224, 2/3); Isolated succinate-CoQ reductase deficiency (ORPHA:3208, occasional)
- VPS13D: autosomal recessive cerebellar ataxia-saccadic intrusion syndrome (OMIM:607317, 10/12)
- NDUFV1: Isolated complex I deficiency (ORPHA:2609, very frequent); mitochondrial complex I deficiency, nuclear type 4 (OMIM:618225)
- OPA3: 3-methylglutaconic aciduria type 3 (OMIM:258501); Autosomal dominant optic atrophy and cataract (ORPHA:67036, frequent); 3-methylglutaconic aciduria type 3 (ORPHA:67047, frequent)
- PEX16: Infantile Refsum disease (ORPHA:772, frequent); peroxisome biogenesis disorder 8B (OMIM:614877, 2/4)
- ATPAF2: Isolated ATP synthase deficiency (ORPHA:254913, frequent)
- MICOS13 (mitochondrial contact site and cristae organizing system subunit 13): 3-methylglutaconic aciduria type 3 (ORPHA:67047, frequent)
- HS6ST1: Kallmann syndrome (ORPHA:478, occasional)
- EPM2A: Lafora disease (ORPHA:501, frequent)
- PIGO: Hyperphosphatasia-intellectual disability syndrome (ORPHA:247262, occasional)
- SNX14: autosomal recessive spinocerebellar ataxia 20 (OMIM:616354, 5/6); Intellectual disability-coarse face-macrocephaly-cerebellar hypotrophy syndrome (ORPHA:397709, frequent)
- ELOVL1: ichthyotic keratoderma, spasticity, hypomyelination, and dysmorphic facial features (OMIM:618527, 2/2)
- ATP1A3: Alternating hemiplegia of childhood (ORPHA:2131, frequent); Non-specific early-onset epileptic encephalopathy (ORPHA:442835, occasional); cerebellar ataxia-areflexia-pes cavus-optic atrophy-sensorineural hearing loss syndrome (OMIM:601338, 1/1); 2 more
- GBA2: Autosomal recessive spastic paraplegia type 46 (ORPHA:320391, very frequent)
- RNF168: RIDDLE syndrome (OMIM:611943); RIDDLE syndrome (ORPHA:420741, occasional)
- MT-ND1: Leber hereditary optic neuropathy (ORPHA:104, occasional); Leber hereditary optic neuropathy (OMIM:535000); MELAS (ORPHA:550, frequent); 2 more
- UBTF: childhood-onset motor and cognitive regression syndrome with extrapyramidal movement disorder (OMIM:617672, 3/7)
- GCDH: Glutaryl-CoA dehydrogenase deficiency (ORPHA:25, occasional)
- SCARB2 (scavenger receptor class B member 2): Progressive myoclonic epilepsy type 1 (ORPHA:308, frequent)
- WDPCP: Bardet-Biedl syndrome (ORPHA:110, occasional)
- HTRA1: cerebral arteriopathy, autosomal recessive, with subcortical infarcts and leukoencephalopathy 2 (OMIM:600142)
- COQ5: coenzyme q10 deficiency, primary, 9 (OMIM:619028, 3/3)
- WWOX: autosomal recessive spinocerebellar ataxia 12 (OMIM:614322, 6/6)
- GSN: AGel amyloidosis (ORPHA:85448, frequent)
- RAD50 (RAD50 double strand break repair protein): Nijmegen breakage syndrome-like disorder (OMIM:613078, 1/1)
- CFAP418: Bardet-Biedl syndrome (ORPHA:110, occasional)
- UCHL1: early-onset progressive neurodegeneration-blindness-ataxia-spasticity syndrome (OMIM:615491, 3/3)
- PARS2: Non-specific early-onset epileptic encephalopathy (ORPHA:442835, occasional)
- ELP1: Familial dysautonomia (ORPHA:1764, frequent)
- ARSA: metachromatic leukodystrophy, juvenile form (OMIM:250100)
- ATAD1: Hereditary hyperekplexia (ORPHA:3197, very frequent)
- DAB1: spinocerebellar ataxia type 37 (OMIM:615945, 27/27)
- ANK1: Hereditary spherocytosis (ORPHA:822, occasional)
- CYP27A1: cerebrotendinous xanthomatosis (OMIM:213700); Cerebrotendinous xanthomatosis (ORPHA:909, frequent)
- RHOBTB2: Alternating hemiplegia of childhood (ORPHA:2131, frequent)
- HCN1: developmental and epileptic encephalopathy, 24 (OMIM:615871, 2/6); Non-specific early-onset epileptic encephalopathy (ORPHA:442835, occasional); Genetic epilepsy with febrile seizure plus (ORPHA:36387, occasional)
- TTC8: Bardet-Biedl syndrome (ORPHA:110, occasional)
- POU4F1: Non-progressive cerebellar ataxia with intellectual disability (ORPHA:314647, frequent); ataxia, intention tremor, and hypotonia syndrome, childhood-onset (OMIM:619352, 4/4)
- PSEN1: Early-onset autosomal dominant Alzheimer disease (ORPHA:1020, occasional)
- CSF1R: brain abnormalities, neurodegeneration, and dysosteosclerosis (OMIM:618476)
- CP: Aceruloplasminemia (ORPHA:48818, frequent); aceruloplasminemia (OMIM:604290)
- GAMT: Guanidinoacetate methyltransferase deficiency (ORPHA:382, occasional); guanidinoacetate methyltransferase deficiency (OMIM:612736, 11/15)
- AMACR: alpha-methylacyl-CoA racemase deficiency (OMIM:614307, occasional); Congenital bile acid synthesis defect type 4 (ORPHA:79095, occasional)
- GPRC5B: Megalencephalic leukoencephalopathy with subcortical cysts (ORPHA:2478, frequent)
- NDUFB3: Isolated complex I deficiency (ORPHA:2609, very frequent)
- OXR1: isolated cerebellar hypoplasia/agenesis (OMIM:213000)
- DARS1: hypomyelination with brain stem and spinal cord involvement and leg spasticity (OMIM:615281, 4/9)
- TRMT2B: Juvenile amyotrophic lateral sclerosis (ORPHA:300605, occasional)
- GNE: Juvenile amyotrophic lateral sclerosis (ORPHA:300605, occasional)
- GOSR2: muscular dystrophy, congenital, with or without seizures (OMIM:620166, 1/2); progressive myoclonic epilepsy type 6 (OMIM:614018, 6/6)
- DLAT: pyruvate dehydrogenase E2 deficiency (OMIM:245348, 1/2)
- NSD2: Wolf-Hirschhorn syndrome (ORPHA:280, very frequent)
- TINF2: dyskeratosis congenita, autosomal dominant 1 (OMIM:127550); Revesz syndrome (OMIM:268130); Revesz syndrome (ORPHA:3088, occasional); 2 more
- SLC16A2: Allan-Herndon-Dudley syndrome (OMIM:300523); Allan-Herndon-Dudley syndrome (ORPHA:59, frequent)
- TELO2: TELO2-related intellectual disability-neurodevelopmental disorder (OMIM:616954, 1/6); TELO2-related intellectual disability-neurodevelopmental disorder (ORPHA:488642, occasional)
- GRM1: spinocerebellar ataxia 44 (OMIM:617691, 7/7); autosomal recessive spinocerebellar ataxia 13 (OMIM:614831, 1/1)
- ADAR: Familial infantile bilateral striatal necrosis (ORPHA:225154, frequent)
- SETX: Spinocerebellar ataxia with axonal neuropathy type 2 (ORPHA:64753, very frequent)
- TMEM138: Joubert syndrome with oculorenal defect (ORPHA:2318, very frequent)
- TBC1D24: Myoclonic epilepsy of infancy (ORPHA:86909, occasional); familial infantile myoclonic epilepsy (OMIM:605021, 1/4)
- TOP3A: Autosomal recessive progressive external ophthalmoplegia (ORPHA:254886, occasional); progressive external ophthalmoplegia with mitochondrial DNA deletions, autosomal recessive 5 (OMIM:618098, 1/1)
- CLTRN: Hartnup disease (ORPHA:2116, very frequent)
- FSHR: 46,XX gonadal dysgenesis (ORPHA:243, very rare)
- SYT1: infantile hypotonia-oculomotor anomalies-hyperkinetic movements-developmental delay syndrome (OMIM:618218, 1/11); Infantile hypotonia-oculomotor anomalies-hyperkinetic movements-developmental delay syndrome (ORPHA:522077, occasional)
- NDUFS7: Isolated complex I deficiency (ORPHA:2609, very frequent); mitochondrial complex I deficiency, nuclear type 3 (OMIM:618224, 1/2)
- RNASEH1: progressive external ophthalmoplegia with mitochondrial DNA deletions, autosomal recessive 2 (OMIM:616479)
- HIKESHI: leukodystrophy, hypomyelinating, 13 (OMIM:616881, 1/6)
- ALG6: ALG6-CDG (ORPHA:79320, frequent); ALG6-congenital disorder of glycosylation 1C (OMIM:603147)
- NDUFAF3: Isolated complex I deficiency (ORPHA:2609, very frequent)
- MT-CO2: MELAS (ORPHA:550, frequent)
- MTHFR: Homocystinuria due to methylene tetrahydrofolate reductase deficiency (ORPHA:395, frequent)
- NDST1: intellectual developmental disorder, autosomal recessive 46 (OMIM:616116, 1/8)
- ZNF592: CAMOS syndrome (ORPHA:83472, very frequent)
- TRIM8: focal segmental glomerulosclerosis and neurodevelopmental syndrome (OMIM:619428, 2/5)
- CSNK2A1: Okur-Chung neurodevelopmental syndrome (OMIM:617062, 2/5)
- PIK3CA: Meningioma (ORPHA:2495, occasional)
- MT-TS2: MERRF syndrome (OMIM:545000); MERRF (ORPHA:551, very frequent); MELAS (ORPHA:550, frequent)
- ABCC8: Isolated permanent neonatal diabetes mellitus (ORPHA:99885, occasional); hypoglycemia, leucine-induced (OMIM:240800)
- MT-TI: MERRF syndrome (OMIM:545000)
- PROKR2: Kallmann syndrome (ORPHA:478, occasional)
- ASL: Argininosuccinic aciduria (ORPHA:23, frequent); argininosuccinic aciduria (OMIM:207900)
- HMBS: ENCEPHALOPATHY, PORPHYRIA-RELATED (OMIM:620704, 1/2); LEUKOENCEPHALOPATHY, PORPHYRIA-RELATED (OMIM:620711, 2/2)
- ACAT1: Beta-ketothiolase deficiency (ORPHA:134, occasional)
- EXOSC5: cerebellar ataxia, brain abnormalities, and cardiac conduction defects (OMIM:619576, 3/3)
- SLC19A3: Infantile spasms-psychomotor retardation-progressive brain atrophy-basal ganglia disease syndrome (ORPHA:263410, frequent)
- SLC12A3: Gitelman syndrome (OMIM:263800)
- UBA5: Non-specific early-onset epileptic encephalopathy (ORPHA:442835, occasional)
- MT-TF (mitochondrially encoded tRNA phenylalanine): MERRF syndrome (OMIM:545000); MERRF (ORPHA:551, very frequent); MELAS (ORPHA:550, frequent)
- MT-TN: mitochondrial complex IV deficiency, nuclear type 1 (OMIM:220110, 2/2)
- SGPL1: nephrotic syndrome 14 (OMIM:617575, 2/8)
- ADPRS: neurodegeneration, childhood-onset, stress-induced, with variable ataxia and seizures (OMIM:618170, 11/11)
- TTR: amyloidosis, hereditary systemic 1 (OMIM:105210, 2/4)
- MT-ND4L: Leber hereditary optic neuropathy (ORPHA:104, occasional); Leber hereditary optic neuropathy (OMIM:535000)
- DEPDC5 (DEP domain containing 5, GATOR1 subcomplex subunit): Non-specific early-onset epileptic encephalopathy (ORPHA:442835, occasional)
- SLC38A3: Non-specific early-onset epileptic encephalopathy (ORPHA:442835, occasional)
- ABCB1: ENCEPHALOPATHY, ACUTE TRANSIENT (OMIM:620950, 1/1)
- SNRPN (small nuclear ribonucleoprotein polypeptide N): Angelman syndrome due to imprinting defect in 15q11-q13 (ORPHA:411515, occasional)
- TMEM70: mitochondrial complex V (ATP synthase) deficiency, nuclear type 2 (OMIM:614052)
- TWNK: Perrault syndrome 5 (OMIM:616138); mitochondrial DNA depletion syndrome 7 (hepatocerebral type) (OMIM:271245, 1/2); Autosomal dominant progressive external ophthalmoplegia (ORPHA:254892, occasional); 2 more
- CLN5 (CLN5 lysosomal BMP synthase): neuronal ceroid lipofuscinosis 5 (OMIM:256731)
- NDUFAF1 (NADH:ubiquinone oxidoreductase complex assembly factor 1): Isolated complex I deficiency (ORPHA:2609, very frequent)
- HIC1 (HIC ZBTB transcriptional repressor 1): Miller-Dieker syndrome (ORPHA:531, occasional)
- PEX5: Infantile Refsum disease (ORPHA:772, frequent)
- NDUFA11: Isolated complex I deficiency (ORPHA:2609, very frequent)
- VLDLR: Dysequilibrium syndrome (ORPHA:1766, very frequent)
- GGT1: Gamma-glutamyl transpeptidase deficiency (ORPHA:33573, occasional)
- SLC46A1: hereditary folate malabsorption (OMIM:229050)
- MORC2: Charcot-Marie-Tooth disease axonal type 2Z (OMIM:616688, 1/4)
- PDE2A: intellectual developmental disorder with paroxysmal dyskinesia or seizures (OMIM:619150, 1/2)
- BTD: biotinidase deficiency (OMIM:253260, 18/31); Biotinidase deficiency (ORPHA:79241, occasional)
- SAMD9L (sterile alpha motif domain containing 9 like): ataxia-pancytopenia syndrome (OMIM:159550); Ataxia-pancytopenia syndrome (ORPHA:2585, very frequent); spinocerebellar ataxia 49 (OMIM:619806, 7/9)
- FGFR1: Kallmann syndrome (ORPHA:478, occasional)
- MMACHC (metabolism of cobalamin associated C): Methylmalonic acidemia with homocystinuria, type cblC (ORPHA:79282, occasional)
- COG8 (component of oligomeric golgi complex 8): COG8-CDG (ORPHA:95428, frequent); COG8-congenital disorder of glycosylation (OMIM:611182, 1/1)
- TUBB: complex cortical dysplasia with other brain malformations 6 (OMIM:615771, 1/3)
- DCHS1: Cerebrofacioarticular syndrome (ORPHA:314679, occasional)
- NDUFAF8 (NADH:ubiquinone oxidoreductase complex assembly factor 8): Isolated complex I deficiency (ORPHA:2609, very frequent)
- NUTM2B-AS1: Oculopharyngeal Myopathy with Leukoencephalopathy 1 (OMIM:618637, 1/4)
- MECP2: X-linked intellectual disability-psychosis-macroorchidism syndrome (OMIM:300055); intellectual developmental disorder, X-linked, syndromic, Lubs type (OMIM:300260)
- LYST: Chédiak-Higashi syndrome (ORPHA:167, occasional); Chediak-Higashi syndrome (OMIM:214500)
- SLC17A5: Salla disease (OMIM:604369)
- UFSP2: Non-specific early-onset epileptic encephalopathy (ORPHA:442835, occasional)
- RUBCN (rubicon autophagy regulator): autosomal recessive spinocerebellar ataxia 15 (OMIM:615705, 3/3)
- ZBTB11: intellectual developmental disorder, autosomal recessive 69 (OMIM:618383, 4/4)
- MAL: leukodystrophy, hypomyelinating, 28 (OMIM:620978, 1/1)
- CLTC: intellectual developmental disorder, autosomal dominant 56 (OMIM:617854, 3/12); Non-specific early-onset epileptic encephalopathy (ORPHA:442835, occasional)
- NECAP1: Non-specific early-onset epileptic encephalopathy (ORPHA:442835, occasional)
- NEXMIF: X-linked intellectual disability, Cantagrel type (OMIM:300912); Epilepsy with myoclonic-atonic seizures (ORPHA:1942, occasional)
- CNKSR2: Non-specific early-onset epileptic encephalopathy (ORPHA:442835, occasional)
- FLVCR1: Posterior column ataxia-retinitis pigmentosa syndrome (ORPHA:88628, very frequent); posterior column ataxia-retinitis pigmentosa syndrome (OMIM:609033, 10/14)
- TMEM216: Joubert syndrome 2 (OMIM:608091); Joubert syndrome with oculorenal defect (ORPHA:2318, very frequent); Orofaciodigital syndrome type 6 (ORPHA:2754, frequent)
- APP: Early-onset autosomal dominant Alzheimer disease (ORPHA:1020, occasional)
- NDUFAF6: mitochondrial complex I deficiency, nuclear type 17 (OMIM:618239, 3/5)
- ATP13A2: autosomal recessive spastic paraplegia type 78 (OMIM:617225, 6/6); Juvenile amyotrophic lateral sclerosis (ORPHA:300605, occasional); Kufor-Rakeb syndrome (OMIM:606693)
- ATG7: spinocerebellar ataxia, autosomal recessive 31 (OMIM:619422, 11/11)
- TUBA1A: Tubulinopathy-associated dysgyria (ORPHA:467166, occasional); lissencephaly due to TUBA1A mutation (OMIM:611603)
- SPRY4: Kallmann syndrome (ORPHA:478, occasional)
- ERCC2: Xeroderma pigmentosum (ORPHA:910, occasional); Xeroderma pigmentosum-Cockayne syndrome complex (ORPHA:220295, very frequent); xeroderma pigmentosum group D (OMIM:278730)
- IL17RD: Kallmann syndrome (ORPHA:478, occasional)
- PCNA: ataxia-telangiectasia-like disorder 2 (OMIM:615919, 4/4)
- LIMK1: Williams syndrome (ORPHA:904, very frequent)
- LGI3: intellectual developmental disorder with muscle tone abnormalities and distal skeletal defects (OMIM:620007, 1/16)
- TAT: Tyrosinemia type 2 (ORPHA:28378, occasional)
- NPHP1: Joubert syndrome with renal defect (ORPHA:220497, very frequent); Bardet-Biedl syndrome (ORPHA:110, occasional); Senior-Loken syndrome (ORPHA:3156, occasional); 1 more
- EXOSC8: Pontocerebellar hypoplasia type 1 (ORPHA:2254, very rare)
- PUM1: neurodevelopmental disorder with motor abnormalities, seizures, and facial dysmorphism (OMIM:620719, 1/3)
- NRCAM: neurodevelopmental disorder with neuromuscular and skeletal abnormalities (OMIM:619833, 2/10)
- BAP1: Meningioma (ORPHA:2495, occasional)
- ATP5F1A: Isolated ATP synthase deficiency (ORPHA:254913, frequent)
- SURF1: Charcot-Marie-Tooth disease type 4K (OMIM:616684); mitochondrial complex IV deficiency, nuclear type 1 (OMIM:220110, 2/2)
- DLD (dihydrolipoamide dehydrogenase): Pyruvate dehydrogenase E3 deficiency (ORPHA:2394, occasional); pyruvate dehydrogenase E3 deficiency (OMIM:246900)
- SLC9A6: Christianson syndrome (OMIM:300243, 11/11)
- SPIDR: 46,XX gonadal dysgenesis (ORPHA:243, very rare)
- PMPCB: multiple mitochondrial dysfunctions syndrome 6 (OMIM:617954, 1/5)
- TCTN3: Orofaciodigital syndrome type 6 (ORPHA:2754, frequent); Isolated Joubert syndrome (ORPHA:475, very frequent)
- GMPPA: Triple A syndrome (ORPHA:869, occasional); alacrima, achalasia, and impaired intellectual development syndrome (OMIM:615510, 1/10)
- FAS: Behçet disease (ORPHA:117, occasional)
- DYRK1A: DYRK1A-related intellectual disability syndrome due to 21q22.13q22.2 microdeletion (ORPHA:268261, frequent); DYRK1A-related intellectual disability syndrome (OMIM:614104, 4/8)
- PURA: PURA-related severe neonatal hypotonia-seizures-encephalopathy syndrome due to a point mutation (ORPHA:438216, occasional)
- TEFM: combined oxidative phosphorylation deficiency 58 (OMIM:620451, 2/2)
- HLA-DQA1: celiac disease (OMIM:212750)
- PGM3: PGM3-CDG (ORPHA:443811, frequent); immunodeficiency 23 (OMIM:615816, 7/8)
- MPV17: mitochondrial DNA depletion syndrome 6 (hepatocerebral type) (OMIM:256810)
- CTC1: cerebroretinal microangiopathy with calcifications and cysts 1 (OMIM:612199)
- SUFU: Isolated Joubert syndrome (ORPHA:475, very frequent); Meningioma (ORPHA:2495, occasional); Joubert syndrome 32 (OMIM:617757, 4/4)
- PIGV: Hyperphosphatasia-intellectual disability syndrome (ORPHA:247262, occasional)
- SEMA3A: Kallmann syndrome (ORPHA:478, occasional)
- ARL13B: Isolated Joubert syndrome (ORPHA:475, very frequent); Joubert syndrome 8 (OMIM:612291, 5/5)
- ALK: Neuroblastoma (ORPHA:635, very rare)
- NDUFS6: Isolated complex I deficiency (ORPHA:2609, very frequent)
- WARS2: parkinsonism-dystonia 3, childhood-onset (OMIM:619738, 3/6); WARS2-related combined oxidative phosphorylation defect (ORPHA:572798, occasional); neurodevelopmental disorder, mitochondrial, with abnormal movements and lactic acidosis, with or without seizures (OMIM:617710, 2/2)
- MAP2K1: Langerhans cell histiocytosis (ORPHA:389, occasional)
- ERCC4: Cockayne syndrome type 1 (ORPHA:90321, frequent); Xeroderma pigmentosum (ORPHA:910, occasional); xeroderma pigmentosum group F (OMIM:278760, occasional); 1 more
- HYLS1: Isolated Joubert syndrome (ORPHA:475, very frequent)
- ZFYVE26: hereditary spastic paraplegia 15 (OMIM:270700)
- IARS2 (isoleucyl-tRNA synthetase 2, mitochondrial): Leigh syndrome (ORPHA:506, occasional)
- MYO5A: Neuroectodermal melanolysosomal disease (ORPHA:33445, occasional); Griscelli syndrome type 1 (ORPHA:79476, very frequent)
- MDGA2: Non-specific early-onset epileptic encephalopathy (ORPHA:442835, occasional)
- FGF17: Kallmann syndrome (ORPHA:478, occasional)
- PANK2: pantothenate kinase-associated neurodegeneration (OMIM:234200)
- SPTLC2 (serine palmitoyltransferase long chain base subunit 2): Juvenile amyotrophic lateral sclerosis (ORPHA:300605, occasional)
- BCS1L: mitochondrial complex III deficiency nuclear type 1 (OMIM:124000)
- STUB1: spinocerebellar ataxia 48 (OMIM:618093, 8/8)
- NARS1: neurodevelopmental disorder with microcephaly, impaired language, epilepsy, and gait abnormalities (OMIM:619092, 7/7)
- BCKDHA: maple syrup urine disease type 1A (OMIM:248600)
- GCK: Isolated permanent neonatal diabetes mellitus (ORPHA:99885, occasional)
- SACS: Charlevoix-Saguenay spastic ataxia (OMIM:270550, 16/16); Autosomal recessive spastic ataxia of Charlevoix-Saguenay (ORPHA:98, frequent)
- SLC4A10: neurodevelopmental disorder with hypotonia and characteristic brain abnormalities (OMIM:620746, 2/2)
- GRIN2D: Non-specific early-onset epileptic encephalopathy (ORPHA:442835, occasional)
- FMR1: Fragile X-associated tremor/ataxia syndrome (ORPHA:93256, very frequent)
- CACNA1A: spinocerebellar ataxia type 6 (OMIM:183086, 4/5); Familial paroxysmal ataxia (ORPHA:97, very frequent); Alternating hemiplegia of childhood (ORPHA:2131, frequent); 4 more
- FIGLA: 46,XX gonadal dysgenesis (ORPHA:243, very rare)
- MSTO1: mitochondrial myopathy-cerebellar ataxia-pigmentary retinopathy syndrome (OMIM:617675)
- LRPPRC: congenital lactic acidosis, Saguenay-Lac-Saint-Jean type (OMIM:220111); Congenital lactic acidosis, Saguenay-Lac-Saint-Jean type (ORPHA:70472, frequent)
- SLC6A5 (solute carrier family 6 member 5): Hereditary hyperekplexia (ORPHA:3197, very frequent)
- MRPL12 (mitochondrial ribosomal protein L12): combined oxidative phosphorylation deficiency 45 (OMIM:618951, 1/1)
